Organism: Canis lupus familiaris
Source: Gene Ontology annotations
Aspect: biological process
Evidence codes: IEA electronic annotation

Genes annotated directly (2):
- EML2 (EMAP like 2): involved in, IEA
- NME7 (NME/NM23 family member 7): involved in, IEA

Further genes annotated to more specific terms (6):
LOC475831 PDE4DIP GIT1 DCTN1 CKAP5 HSPA1A

GO term: regulation of microtubule nucleation
Any process that modulates the rate, frequency or extent of microtubule nucleation. Microtubule nucleation is the 'de novo' formation of a microtubule, in which tubulin heterodimers form metastable oligomeric aggregates, some of which go on to support formation of a complete microtubule. Microtubule nucleation usually occurs from a specific site within a cell.
Identifier: GO:0010968
Parent terms: is a regulation of microtubule polymerization
Regulates: regulates microtubule nucleation
Child terms with annotated genes: positive regulation of microtubule nucleation (6)
